Organism: Mus musculus
Source: Gene Ontology annotations
Aspect: biological process
Evidence codes: IEA electronic annotation; IMP mutant phenotype; ISO sequence orthology; ISS sequence or structural similarity

Genes annotated directly (11):
- Trip11 (thyroid hormone receptor interactor 11): involved in, IMP (has input Pkd2; has input Pkhd1) PMID:28576874
- Gga1 (golgi associated, gamma adaptin ear containing, ARF binding protein 1): involved in, IMP PMID:25405894
- Exoc7 (exocyst complex component 7): involved in, IMP (has input Pkd2; has input Pkhd1) PMID:28576874
- Rab29 (RAB29, member RAS oncogene family): involved in, IMP (part of cilium assembly; has input Smo) PMID:26021297
- Arl3 (ADP-ribosylation factor-like 3): involved in, IMP PMID:25405894
- Rabep1 (rabaptin, RAB GTPase binding effector protein 1): involved in, IMP PMID:25405894
- Ift20 (intraflagellar transport 20): involved in, IMP (has input Pkd2; has input Pkhd1) PMID:28576874
- Bloc1s6 (biogenesis of lysosomal organelles complex-1, subunit 6, pallidin): involved in, IMP (has input Pkd2) PMID:28576874
- Dtnbp1 (dystrobrevin binding protein 1): involved in, IMP (has input Pkd2) PMID:28576874
- Exoc4 (exocyst complex component 4): involved in, IMP (has input Pkd2; has input Pkhd1) PMID:28576874
- Wdr19 (WD repeat domain 19): involved in, ISS; IEA; ISO

Further genes annotated to more specific terms (5):
- Arl13a (ADP-ribosylation factor-like 13A)
- Arl13b (ADP-ribosylation factor-like 13B)
- Bbip1 (BBSome interacting protein 1)
- Ift80 (intraflagellar transport 80)
- Tub (TUB bipartite transcription factor)

GO term: protein localization to ciliary membrane
A process in which a protein is transported to, or maintained in, a location within a ciliary membrane.
Identifier: GO:1903441
Synonyms: protein localisation in ciliary membrane; protein localisation to ciliary membrane; protein localization in ciliary membrane
Parent terms: is a protein localization to cilium; is a protein localization to membrane; is a protein localization to cell periphery
Child terms with annotated genes: receptor localization to non-motile cilium (5)
